LIN28B (Homo sapiens): relations recorded in curated interaction databases

LIN28B interacts with AURKB (BioGRID) [PMID 34133714]; BMS1 (BioGRID) [PMID 33961781]; BRIX1 (BioGRID) [PMID 33961781]; CCDC86 (BioGRID) [PMID 33961781]; CDC40 (BioGRID) [PMID 33961781]; CENPN (BioGRID) [PMID 33961781]; CFTR (IntAct) [PMID 36012204]; CHERP (BioGRID) [PMID 33961781]; CMSS1 (BioGRID) [PMID 33961781]; COPS5 (IntAct/BioGRID) [PMID 21145461]; CWF19L2 (BioGRID) [PMID 33961781]; DAXX (BioGRID) [PMID 33961781]; DDRGK1 (BioGRID) [PMID 32807901]; DDX10 (BioGRID) [PMID 33961781]; DDX18 (BioGRID) [PMID 33961781]; DDX21 (BioGRID) [PMID 33961781]; DDX24 (BioGRID) [PMID 33961781]; DDX27 (BioGRID) [PMID 33961781]; DDX31 (BioGRID) [PMID 33961781]; DDX55 (BioGRID) [PMID 33961781]; DHX36 (BioGRID) [PMID 33961781]; DHX57 (BioGRID) [PMID 33961781]; DKC1 (BioGRID) [PMID 33961781]; DPF2 (BioGRID) [PMID 28533407]; EBNA1BP2 (BioGRID) [PMID 33961781].
LIN28B interacts with EIF4A3 (BioGRID) [PMID 24778252]; ELAVL2 (BioGRID) [PMID 24778252, 33961781]; FBL (BioGRID) [PMID 24778252]; FTSJ3 (BioGRID) [PMID 33961781]; FYTTD1 (BioGRID) [PMID 33961781]; GLE1 (BioGRID) [PMID 33961781]; GNL2 (BioGRID) [PMID 33961781]; GRSF1 (BioGRID) [PMID 32877691]; H1-1 (BioGRID) [PMID 26186194]; H1-2 (BioGRID) [PMID 33961781]; H1-3 (BioGRID) [PMID 33961781]; H1-6 (BioGRID) [PMID 33961781]; HNRNPC (BioGRID) [PMID 33961781]; HSCB (IntAct/BioGRID) [PMID 28380382]; ISY1 (BioGRID) [PMID 33961781]; KAT2B (BioGRID) [PMID 29301498]; KIF20A (BioGRID) [PMID 31586073]; KRI1 (BioGRID) [PMID 33961781]; KRR1 (BioGRID) [PMID 24778252, 33961781]; LARP1 (BioGRID) [PMID 33961781]; LARP1B (BioGRID) [PMID 33961781]; LARP4 (BioGRID) [PMID 24778252, 33961781]; LARP7 (BioGRID) [PMID 24778252, 29845934, 33961781]; LIN28A (IntAct/BioGRID) [PMID 33961781, 34816099]; MAFB (BioGRID) [PMID 31822558].
LIN28B interacts with MALSU1 (BioGRID) [PMID 33961781]; MAP4K2 (BioGRID) [PMID 32640226]; MAP4K3 (BioGRID) [PMID 32640226]; MEPCE (BioGRID) [PMID 29845934, 33961781]; MIR1-1 (BioGRID) [PMID 28431233]; MIR1-2 (BioGRID) [PMID 28431233]; MIR106A (BioGRID) [PMID 28431233]; MIR106B (BioGRID) [PMID 28431233]; MIR107 (BioGRID) [PMID 28431233]; MIR10B (BioGRID) [PMID 28431233]; MIR122 (BioGRID) [PMID 28431233]; MIR128-1 (BioGRID) [PMID 28431233]; MIR143 (BioGRID) [PMID 28431233]; MIR145 (BioGRID) [PMID 28431233]; MIR15A (BioGRID) [PMID 28431233]; MIR19B1 (BioGRID) [PMID 28431233]; MIR200A (BioGRID) [PMID 28431233]; MIR205 (BioGRID) [PMID 28431233]; MIR206 (BioGRID) [PMID 28431233]; MIR221 (BioGRID) [PMID 28431233]; MIR25 (BioGRID) [PMID 28431233]; MIR29A (BioGRID) [PMID 28431233]; MIR29B1 (BioGRID) [PMID 28431233]; MIR29B2 (BioGRID) [PMID 28431233]; MIR31 (BioGRID) [PMID 28431233].
LIN28B interacts with MIR34A (BioGRID) [PMID 28431233]; MIR34B (BioGRID) [PMID 28431233]; MIR429 (BioGRID) [PMID 28431233]; MIR7-2 (BioGRID) [PMID 28431233]; MIR7-3 (BioGRID) [PMID 28431233]; MIR9-1 (BioGRID) [PMID 28431233]; MIR9-2 (BioGRID) [PMID 28431233]; MIR92A2 (BioGRID) [PMID 28431233]; MIR93 (BioGRID) [PMID 28431233]; MIR98 (BioGRID) [PMID 28431233]; MIRLET7A1 (BioGRID) [PMID 28431233]; MIRLET7A2 (BioGRID) [PMID 28431233]; MIRLET7A3 (BioGRID) [PMID 28431233]; MIRLET7B (BioGRID) [PMID 28431233]; MIRLET7C (BioGRID) [PMID 28431233]; MIRLET7D (BioGRID) [PMID 28431233]; MIRLET7E (BioGRID) [PMID 28431233]; MIRLET7F1 (BioGRID) [PMID 28431233]; MIRLET7F2 (BioGRID) [PMID 28431233]; MIRLET7G (BioGRID) [PMID 28431233]; MIRLET7I (BioGRID) [PMID 28431233]; MKRN1 (BioGRID) [PMID 33961781]; MOV10 (BioGRID) [PMID 33961781]; MRPL28 (BioGRID) [PMID 33961781]; MRPL30 (BioGRID) [PMID 33961781].
LIN28B interacts with MRPL32 (BioGRID) [PMID 33961781]; MRPL45 (BioGRID) [PMID 33961781]; MRPL57 (BioGRID) [PMID 33961781]; MRPS11 (BioGRID) [PMID 33961781]; MRPS18C (BioGRID) [PMID 33961781]; MRPS26 (BioGRID) [PMID 33961781]; MRPS33 (BioGRID) [PMID 33961781]; MRPS35 (BioGRID) [PMID 33961781]; MRPS7 (BioGRID) [PMID 33961781]; MRPS9 (BioGRID) [PMID 33961781]; MTERF3 (BioGRID) [PMID 33961781]; MYBBP1A (BioGRID) [PMID 33961781]; MYC (BioGRID) [PMID 35013218]; MYCN (BioGRID) [PMID 35013218]; NAT10 (BioGRID) [PMID 33961781]; NCBP1 (BioGRID) [PMID 24778252]; NCBP2 (BioGRID) [PMID 24778252]; NGRN (BioGRID) [PMID 33961781]; NHP2 (BioGRID) [PMID 24778252]; NIFK (BioGRID) [PMID 24778252, 26186194]; NOA1 (BioGRID) [PMID 33961781]; NOC4L (BioGRID) [PMID 33961781]; NOL12 (BioGRID) [PMID 26186194]; NOP10 (BioGRID) [PMID 24778252]; NOP53 (BioGRID) [PMID 33961781].
LIN28B interacts with NOP9 (BioGRID) [PMID 33961781]; NSA2 (BioGRID) [PMID 26186194]; NSD2 (BioGRID) [PMID 33961781]; OTUD6B (BioGRID) [PMID 36059274]; PABPC4L (BioGRID) [PMID 33961781]; PATZ1 (BioGRID) [PMID 33961781]; PHAX (BioGRID) [PMID 24778252, 33961781]; PRDM15 (BioGRID) [PMID 33961781]; PRR11 (BioGRID) [PMID 26186194]; PTCD1 (BioGRID) [PMID 24778252, 33961781]; PUM3 (BioGRID) [PMID 33961781]; PURA (BioGRID) [PMID 24778252, 33961781]; PURB (BioGRID) [PMID 24778252]; RAF1 (BioGRID) [PMID 36244648]; RALY (BioGRID) [PMID 24778252]; RBM19 (BioGRID) [PMID 33961781]; RBM28 (BioGRID) [PMID 33961781]; RBM34 (BioGRID) [PMID 24778252, 33961781]; RBMXL1 (BioGRID) [PMID 33961781]; RC3H1 (BioGRID) [PMID 30209976]; RC3H2 (BioGRID) [PMID 30209976]; REXO4 (BioGRID) [PMID 33961781]; RNF144A (BioGRID) [PMID 33978933]; RPL26L1 (BioGRID) [PMID 33961781]; RPL3 (BioGRID) [PMID 33961781].
LIN28B interacts with RPL36AL (BioGRID) [PMID 33961781]; RPL6 (BioGRID) [PMID 26186194]; RPL8 (BioGRID) [PMID 26186194]; RPS10 (BioGRID) [PMID 33961781]; RPS15 (BioGRID) [PMID 33961781]; RPS16 (BioGRID) [PMID 33961781]; RPS5 (BioGRID) [PMID 33961781]; RPS6 (IntAct/BioGRID) [PMID 29568061, 33961781]; RPS9 (BioGRID) [PMID 33961781]; RRP12 (BioGRID) [PMID 33961781]; RRP8 (BioGRID) [PMID 33961781]; RSBN1 (BioGRID) [PMID 33961781]; RSL1D1 (BioGRID) [PMID 33961781]; SCAF1 (BioGRID) [PMID 33961781]; SF3B1 (BioGRID) [PMID 33961781]; SF3B2 (BioGRID) [PMID 33961781]; SNRNP70 (BioGRID) [PMID 29802200]; SNRPA (BioGRID) [PMID 24778252]; SNRPB2 (BioGRID) [PMID 24778252]; SNRPF (BioGRID) [PMID 24778252]; SNRPG (BioGRID) [PMID 24778252]; SRP68 (BioGRID) [PMID 33961781]; SRP72 (BioGRID) [PMID 33961781]; SRPK2 (IntAct/BioGRID) [PMID 32707033]; SRSF1 (BioGRID) [PMID 33961781].
LIN28B interacts with SRSF12 (BioGRID) [PMID 33961781]; SRSF5 (BioGRID) [PMID 33961781]; STAU1 (BioGRID) [PMID 33961781]; STAU2 (BioGRID) [PMID 33961781]; STRBP (BioGRID) [PMID 33961781]; SURF2 (IntAct/BioGRID) [PMID 26186194, 28514442]; SURF6 (BioGRID) [PMID 33961781]; TBC1D32 (BioGRID) [PMID 32060556]; TRIM28 (BioGRID) [PMID 29955894]; TRIM50 (BioGRID) [PMID 28431233]; TRIM71 (BioGRID) [PMID 24602972, 33961781]; TRUB2 (BioGRID) [PMID 24778252, 33961781]; TUT4 (IntAct) [PMID 19703396]; TUT7 (BioGRID) [PMID 33961781]; U2SURP (BioGRID) [PMID 33961781]; UBC (BioGRID) [PMID 24602972]; UPF1 (BioGRID) [PMID 33961781]; USP36 (IntAct/BioGRID) [PMID 19615732]; UTP23 (BioGRID) [PMID 33961781]; XAB2 (BioGRID) [PMID 33961781]; YBX1 (IntAct/BioGRID) [PMID 23986595, 33961781]; YBX2 (BioGRID) [PMID 33961781]; ZBTB11 (BioGRID) [PMID 33961781]; ZBTB2 (BioGRID) [PMID 31970774]; ZBTB24 (BioGRID) [PMID 33961781].
LIN28B interacts with ZC3H11A (BioGRID) [PMID 33961781]; ZC3H18 (BioGRID) [PMID 29298432]; ZC3H8 (BioGRID) [PMID 33961781]; ZC3HAV1 (IntAct/BioGRID) [PMID 28514442, 33961781]; ZCCHC3 (BioGRID) [PMID 24778252]; ZCRB1 (BioGRID) [PMID 33961781]; ZFR (BioGRID) [PMID 33961781]; ZNF316 (BioGRID) [PMID 33961781]; ZNF354A (BioGRID) [PMID 33961781]; ZNF574 (BioGRID) [PMID 33961781]; ZNF689 (BioGRID) [PMID 33961781]; ZRANB1 (BioGRID) [PMID 35944360]; ZSCAN25 (BioGRID) [PMID 33961781].